Organism: Homo sapiens
Source: Harmonizome dataset CORUM Protein Complexes
Set type: protein complex
Association: protein-protein complex associations from curated complexes
Measurement: association by literature curation

Genes (10):
- SMARCC2 (SWI/SNF related BAF chromatin remodeling complex subunit C2)
- ACTL6A (actin like 6A)
- SMARCB1 (SWI/SNF related BAF chromatin remodeling complex subunit B1)
- SMARCE1 (SWI/SNF related BAF chromatin remodeling complex subunit E1)
- SMARCC1 (SWI/SNF related BAF chromatin remodeling complex subunit C1)
- ARID2 (AT-rich interaction domain 2)
- SMARCA4 (SWI/SNF related BAF chromatin remodeling complex subunit ATPase 4)
- SMARCD2 (SWI/SNF related BAF chromatin remodeling complex subunit D2)
- PBRM1 (polybromo 1)
- SMARCD1 (SWI/SNF related BAF chromatin remodeling complex subunit D1)

Set: PBAF complex (Polybromo- and BAF containing complex)
Link: http://mips.helmholtz-muenchen.de/genre/proj/corum/complexdetails.html?id=149
